Set: PMC9538974-JCB 202111137 TableS3.xlsx-AD16 EX527 Down Genes GO BP-Unnamed 80
Species: Homo sapiens
Database: Enrichr library Rummagene signatures
Study: PMC9538974
Set type: gene sets mined from supplementary tables of open-access papers
Resource: https://rummagene.com/

Labelled down (16):
ADAMTS12 ALDH1L1 CYCS DKK1 EGR3 FGF7 HPSE ID1 NDUFAB1 PLTP S1PR1 SHOX2 TANK TLE3 VEGFA VEGFD
